Set: PMC9645625-pone.0276233.s001.docx-0-POU4F3 POU4F3
Species: Homo sapiens
Database: Enrichr library Rummagene transcription factors
Study: PMC9645625
Set type: gene sets mined from supplementary tables of open-access papers
Resource: https://rummagene.com/

Genes (13):
PTPN11 REST S1PR2 SERPINF1 SLC25A4 SLC52A3 SNX10 SPTBN4 TBX22 TJP2 TSPEAR UBR1 WFS1
